# rotenone

Organism: Homo sapiens
Source: Harmonizome dataset GeneRIF Biological Term Annotations
Set type: biological term
Association: gene-biological term associations from literature-supported statements describing functions of genes
Measurement: association by literature curation

A member of the class of rotenones that consists of 1,2,12,12a-tetrahydrochromeno[3,4-b]furo[2,3-h]chromen-6(6aH)-one substituted at position 2 by a prop-1-en-2-yl group and at positions 8 and 9 by methoxy groups (the 2R,6aS,12aS-isomer). A non-systemic insecticide, it is the principal insecticidal constituent of derris (the dried rhizome and root of Derris elliptica). (Chemical Entities of Biological Interest Ontology, CHEBI_28201)

Genes (9):
- ATG5 (autophagy related 5)
- BAX (BCL2 associated X, apoptosis regulator)
- CRTC3 (CREB regulated transcription coactivator 3)
- CYBB (cytochrome b-245 beta chain)
- FTMT (ferritin mitochondrial)
- HTRA2 (HtrA serine peptidase 2)
- LRRK2 (leucine rich repeat kinase 2)
- SLC18A2 (solute carrier family 18 member A2)
- UCP2 (uncoupling protein 2)
